# photosensitive trichothiodystrophy

Organism: Mus musculus
Source: Alliance of Genome Resources disease annotations
Evidence codes: IEA electronic annotation; TAS traceable author statement

A trichothiodystrophy characterized by skin that is extremely sensitive to ultraviolet (UV) rays from sunlight.

Associated genes (1):
- Ercc2 (excision repair cross-complementing rodent repair deficiency, complementation group 2): implicated, TAS PMID:9651581; TAS (Ercc2<tm2(ERCC2)Jhjh>) PMID:9651581; TAS (Ercc2<tm2(ERCC2)Jhjh>) PMID:11950998 | implicated via orthology, IEA based on RAD3 (Sce), Xpd (Dme)

Further genes annotated to more specific terms (2):
- Ercc3 (excision repair cross-complementing rodent repair deficiency, complementation group 3)
- Gtf2h5 (general transcription factor IIH, polypeptide 5)

Identifier: DOID:2960
Synonyms: photosensitive trichothiodystrophies; sulfur-deficient brittle hair syndrome; Tay syndrome; trichothiodystrophy with congenital ichthyosis; trichothiodystrophy with sun sensitivity; TTD-P
Parent terms: is a trichothiodystrophy; is a photosensitivity disease
Child terms with annotated genes: photosensitive trichothiodystrophy 2 (1); photosensitive trichothiodystrophy 3 (1); photosensitive trichothiodystrophy 1 (1)
